GO term: tRNA(Ser) (uridine(44)-2'-O-ribose)-methyltransferase activity
Species: Aspergillus nidulans FGSC A4
Database: Gene Ontology annotations
Description: Catalysis of the reaction: Catalysis of the reaction: S-adenosyl-L-methionine + uridine44 in tRNASer = 2'-O-methyluridine44 in tRNASer + H+ + S-adenosyl-L-homocysteine.
Identifier: GO:0141101
Synonyms: tRNA(Ser) (uracil(44)-2'-O-)-methyltransferase activity; tRNA(Ser) (uridine(44)-2'-O-)-methyltransferase activity
Parent terms: is a tRNA (uridine) methyltransferase activity
Aspect: molecular function
Evidence codes: IEA electronic annotation

Genes annotated directly (1):
- trm44 (tRNA (uracil) methyltransferase): enables, IEA
